E2F3 OVEREXPRESSION 2X UP
Homo sapiens, SignatureDB (Staudt laboratory)

Genes (138):
- ABCG2
- ABHD15
- ALDH5A1
- ANKRD18A
- ATAD2
- ATRNL1
- ADGRB2
- BCOR
- BRI3BP
- FAM222A
- NOL4L
- FAXC
- CAMK2N1
- CCNE1
- CCNE2
- CCNO
- CD83
- CDC20B
- CDK19
- CDKN1C
- CDKN2C
- CEBPA
- CHML
- CHST1
- CHST2
- CHST7
- CMPK2
- CCP110
- CRELD2
- CRY1
- CSPG5
- DCK
- DCLRE1B
- DDAH1
- RIPPLY3
- DTL
- E2F7
- EEF1A2
- EML6
- ENO2
- EPB41L4A
- EPHX4
- CIBAR1
- FANCA
- FEN1
- FGF9
- FGFR3
- FZD1
- GCH1
- GINS1
- GKAP1
- GLRB
- GNAS
- GPR137B
- GPR27
- HEY1
- HRK
- IL17RB
- INHBB
- INSR
- JPH1
- KCTD6
- KHDRBS3
- ARFGEF3
- MAP3K21
- KISS1R
- LIN7B
- LOC100507581
- LOC646762
- LRP4
- LYPD6
- MANEAL
- MBOAT1
- METTL21A
- MMP15
- MYB
- NEFL
- NETO2
- NR2F1
- PCNA
- PCOLCE2
- PEG10
- PHF10
- PHTF2
- PIN1
- PKN3
- PLCL2
- PLXND1
- POLE
- POLE2
- PLPP3
- PRRG4
- PTCH1
- PXMP2
- RAB26
- RASEF
- RAVER2
- RECQL4
- REEP1
- RRAGD
- RTN4R
- SAC3D1
- SAMD1
- SBK1
- SCN8A
- SH3BGR
- SHANK3
- SHISA8
- SIX5
- SLC25A12
- SLC27A3
- SMAD6
- SOBP
- STRA13
- SYNM
- TBC1D9
- TIAM1
- TLCD1
- TM6SF1
- TMEM106C
- SMIM43
- TMEM158
- SLC35G1
- TMEM200B
- TMEM97
- TMOD2
- TPPP
- TSHZ1
- TSPAN5
- UBE2QL1
- UGT8
- WNT5A
- ZBTB42
- ZDHHC23
- ZNF275
- ZNF367
- ZNF483
- ZNF703
